# PAX4 (paired box 4)

Organism: Homo sapiens
Source: ChEA3 tissue library, prostate
Content: genes co-expressed with the factor in samples of this tissue

Co-expressed genes (300):
RP4-803A2.2, RP11-4K3__A.3, RP5-994D16.12, PGAM1P11, RP4-713B5.2, DNAI3, A3GALT2, RP11-426L16.10, RP4-665N4.4, UBE2V2P3, CAGE1, RP4-730K3.3, CPLX4, CYP21A1P, DDX11L1, ACTG1P20, KRT18P57, NAP1L4P1, GAPDHP33, AL445183.1, RP5-1155K23.4, RP4-641G12.3, RP11-335E14.1, RP11-5P18.1, NOC2LP2,
RP11-446E24.4, PRDM14, RPL7P8, RP3-476K8.4, OR6K1P, PRDX3P2, HSD3B2, CIMAP2, BTBD6P1, RP1-125I3.4, RP11-487E1.2, RP1-39G22.4, TTBK1, RP1-134O19.3, CLCN3P1, DLGAP3, BSND, SNTG1, CELA2B, RPS15AP6, RP11-132G19.3, MPL, DYNLT5, RPEP3, NDE1P2,
HSD3BP5, RP11-163G10.2, MYBPC3, RP11-460I13.6, ANKRD55, RP11-231P20.5, NPAP1P2, RP11-293K19.1, ZNF736P9Y, CD300LD, TSEN15P2, SLC2A3P2, RP11-182I10.1, RP11-184I16.3, MSH4, CIMIP5, RP4-631H13.6, FNDC7, RP5-882O7.1, GEMIN8P4, RP4-654C18.1, RP4-591B8.2, RP11-496H15.2, MT1XP1, L1TD1,
VDAC2P3, RP4-657E11.10, UNC45B, RP11-201O14.1, OTUD6A, IARS2P1, DOCK8-AS1, CDCP2, RP11-475E11.9, RPS26P15, RP11-275F13.3, NBPF4, CELA2A, TMA16P2, PPP1R8P1, INSL3, LRRC10, SLC2A14, FTH1P22, APOC1P1, RP11-201O14.2, TAS1R1, RP11-460G11.2, RPS26P6, AJAP1,
AKNAD1, PNPLA1, DNAAF6, GTF2IRD2P1, RP11-182I10.2, HSD3BP4, TMEM221, FAM178B, CARM1LP, ELAVL4, NANOGP1, RPL23AP17, AMY1B, UBE2V2P4, AMY1A, RASGRP4, ELOCP19, HSPE1P27, HSPE1P10, ACP7, BHMT, RP11-345P4.6, RP11-384B12.2, LYL1, TERB2,
XKR8, GPR83, UTS2, RP5-1065J22.4, RP11-44F14.1, TMPRSS11B, RP11-767N6.2, RP11-680E19.1, TSSK3, LLNLF-173C4.2, TNFRSF8, RP4-740C4.5, EIF2S2P5, HTR6, LLNLF-173C4.1, HTR3B, RP11-96L14.7, ARMH1, IRGM, SYT6, NPPA, AC004076.7, OXCT2P1, DCDC2B, METTL21EP,
ZBTB48, ZBP1, EIF5AP2, RP4-633I8.3, TLCD4-RWDD3, RP5-1115A15.2, RP11-490K7.4, IGHVII-28-2, CD101, BMP8A, AL365202.1, RP5-859M6.1, FCRL6, MASP2, SPATA1, SLC5A9, CHD5, C1QTNF12, CORT, KCNA3, SMIM1, RP5-994D16.11, CCDC17, INKA2, MKNK1,
FCRL1, ADORA3, OXCT2, CPEB1, RP11-175P13.3, TFAP2E, SLIRP-OT1, TAL1, WASH4P, ZFP69, SLC30A2, IFNLR1, GAPDHP72, NADK, S1PR1, AMPD2, CIROZ, MDS2, SLC9B1, RSPO1, RP11-58A11.2, PRSS40A, CCDC163, GIPC2, PTPN22,
TMEM210, RPL5P4, APOF, FAM229A, GSDMA, RPL21P135, SCNN1D, SLC22A15, LCK, ZNF683, FCRL2, GFI1, RBP7, CPLANE2, HMGB3P9, ANGPTL7, SIAH3, KCNA2, SHISAL2A, COL24A1, FPGT-TNNI3K, WNT4, GABRD, EPHX4, B3GALT1,
ST6GALNAC3, C1orf162, RP11-2I17.1, GJD4, AGO4, ZBTB17, FAAHP1, FADS6, SLC35E2A, RP11-730A19.5, HNRNPA1P68, TNFRSF1B, AGMAT, ZIM3, RPS15AP10, CYB561D1, PAFAH2, ZSWIM5, DYNLT4, TAFA3, VWA5B1, TEX38, TRIM62, GJA4, SLC45A1,
ARHGAP42P4, AC008914.1, TM4SF20, HSD3B1, THEMIS2, C1orf87, MYPN, RP11-244H3.4, RP11-1348G14.1, EXTL1, PPIEL, ELMOD1, SLC66A1, KCNAB2, ANO7L1, GPATCH3, RIPPLY3, PHC2, RHCE, RPS6KA1, ATXN7L2, ZFP69B, BNIP3P37, PYHIN1, SLC25A34,
SMAP2, AC010886.2, ZSCAN20, TAS1R3, FAM181B, FGR, PANO1, AMIGO1, FTH1P1, TMIGD3, MIIP, RP11-82K18.2, SPAG17, RWDD3, SVBP, PLEKHN1, RP5-1052I5.2, VHLL, RPL39P6, CD58, LURAP1, PADI2, ST3GAL3, FAM167B, GPR61
